# Irf2bp2

Organism: Mus musculus
Source: miEAA, NPInter mature

microRNAs (18):
- mmu-miR-139-3p
- mmu-miR-181a-5p
- mmu-miR-27a-3p
- mmu-miR-30e-3p
- mmu-miR-344-3p
- mmu-miR-345-3p
- mmu-miR-421-3p
- mmu-miR-467a-3p
- mmu-miR-467b-3p
- mmu-miR-467d-3p
- mmu-miR-467e-3p
- mmu-miR-467f
- mmu-miR-505-3p
- mmu-miR-540-3p
- mmu-miR-582-3p
- mmu-miR-669f-3p
- mmu-miR-669m-3p
- mmu-miR-804
